Organism: Homo sapiens
Source: Harmonizome dataset DISEASES Text-mining Gene-Disease Association Evidence Scores
Set type: disease
Association: gene-disease associations from automated text-mining of biomedical literature
Measurement: association by text-mining

Genes (95):
- KRT80 (keratin 80)
- GP6 (glycoprotein VI platelet)
- GP5 (glycoprotein V platelet)
- CDKN2A (cyclin dependent kinase inhibitor 2A)
- MORF4L2 (mortality factor 4 like 2)
- ACP7 (acid phosphatase 7, tartrate resistant (putative))
- MRFAP1 (Morf4 family associated protein 1)
- RUBCNL (rubicon like autophagy enhancer)
- PPP1R7 (protein phosphatase 1 regulatory subunit 7)
- TP53 (tumor protein p53)
- MTMR12 (myotubularin related protein 12)
- CINP (cyclin dependent kinase 2 interacting protein)
- FHIT (fragile histidine triad diadenosine triphosphatase)
- ACSBG1 (acyl-CoA synthetase bubblegum family member 1)
- KRT17 (keratin 17)
- NPTX1 (neuronal pentraxin 1)
- SPRR1B (small proline rich protein 1B)
- LHX6 (LIM homeobox 6)
- IVL (involucrin)
- AKTIP (AKT interacting protein)
- SMARCC1 (SWI/SNF related BAF chromatin remodeling complex subunit C1)
- IFNG (interferon gamma)
- CLDN2 (claudin 2)
- PLIN3 (perilipin 3)
- BCL2 (BCL2 apoptosis regulator)
- OLFM4 (olfactomedin 4)
- LGALS7B (galectin 7B)
- CCL19 (C-C motif chemokine ligand 19)
- CA2 (carbonic anhydrase 2)
- POLB (DNA polymerase beta)
- PDCD5 (programmed cell death 5)
- CCND1 (cyclin D1)
- IFNGR2 (interferon gamma receptor 2)
- KRT8 (keratin 8)
- XRCC5 (X-ray repair cross complementing 5)
- AADACL3 (arylacetamide deacetylase like 3)
- NBPF8 (NBPF member 8)
- ZNF217 (zinc finger protein 217)
- NT5C2 (5'-nucleotidase, cytosolic II)
- MPG (N-methylpurine DNA glycosylase)
- CCNG1 (cyclin G1)
- HRAS (HRas proto-oncogene, GTPase)
- CIP2A (cellular inhibitor of PP2A)
- PCNA (proliferating cell nuclear antigen)
- HLA-C (major histocompatibility complex, class I, C)
- KRT13 (keratin 13)
- MUL1 (mitochondrial E3 ubiquitin protein ligase 1)
- SLC45A2 (solute carrier family 45 member 2)
- HLA-G (major histocompatibility complex, class I, G)
- CD4 (CD4 molecule)
- CD68 (CD68 molecule)
- CSTA (cystatin A)
- MYC (MYC proto-oncogene, bHLH transcription factor)
- OSCAR (osteoclast associated Ig-like receptor)
- PPP1R14A (protein phosphatase 1 regulatory inhibitor subunit 14A)
- KRT4 (keratin 4)
- HLA-DQB3 (major histocompatibility complex, class II, DQ beta 3)
- MIB1 (MIB E3 ubiquitin protein ligase 1)
- CDC6 (cell division cycle 6)
- BARD1 (BRCA1 associated RING domain 1)
- DAXX (death domain associated protein)
- CCNA1 (cyclin A1)
- RHOB (ras homolog family member B)
- HHAT (hedgehog acyltransferase)
- NCOR1 (nuclear receptor corepressor 1)
- S100A9 (S100 calcium binding protein A9)
- PTGS2 (prostaglandin-endoperoxide synthase 2)
- TFPI2 (tissue factor pathway inhibitor 2)
- KRT10 (keratin 10)
- MTDH (metadherin)
- CFLAR (CASP8 and FADD like apoptosis regulator)
- CD22 (CD22 molecule)
- CDH1 (cadherin 1)
- CD247 (CD247 molecule)
- EEF1A1 (eukaryotic translation elongation factor 1 alpha 1)
- HLA-B (major histocompatibility complex, class I, B)
- CARD17P (caspase recruitment domain family member 17, pseudogene)
- IFNGR1 (interferon gamma receptor 1)
- SLC2A1 (solute carrier family 2 member 1)
- ANOS1 (anosmin 1)
- NBPF10 (NBPF member 10)
- RB1 (RB transcriptional corepressor 1)
- IHH (Indian hedgehog signaling molecule)
- PSMC6 (proteasome 26S subunit, ATPase 6)
- MCM7 (minichromosome maintenance complex component 7)
- IL10 (interleukin 10)
- YY1 (YY1 transcription factor)
- HLA-A (major histocompatibility complex, class I, A)
- DAPK1 (death associated protein kinase 1)
- ADCYAP1 (adenylate cyclase activating polypeptide 1)
- CDC25C (cell division cycle 25C)
- OR10T2 (olfactory receptor family 10 subfamily T member 2)
- LGALS7 (galectin 7)
- IL2 (interleukin 2)
- HLA-DQB1 (major histocompatibility complex, class II, DQ beta 1)

Set: cervix uteri carcinoma in situ
